# Sp7 (Sp7 transcription factor 7) (part 2 of 3)

Organism: Mus musculus
Source: TFLink, small- and large-scale evidence

Targets, continued:
Mapkapk5, Rnps1, Fmr1, Hnrnpu, Ulk1, Emd, Rabep2, Agpat3, Caskin2, Mcts1, Slc25a26, R3hdm2, Fcgrt, Nelfcd, Pafah2, Mthfr, Rps15a, Rdh5, Kxd1, Gstm7, Gm10392, Rpl8, Ints6, Coq3, Gm14137,
Zfp770, Rpl41, Rps6kb2, Cep350, Pfdn4, Stoml2, Triobp, Rsrc2, Plcl2, Tube1, Smurf2, Dek, Adck2, Zfp874b, Ndfip1, Tfdp1, Rps25, Cdca3, Echdc3, Clint1, F8, Slc12a7, Tedc1, Them4, Copg2,
Mynn, Nectin3, Ubxn10, Engase, Gm11175, Tbc1d4, Pggt1b, Kmt5a, Letm2, Ngdn, Polr3g, Atp5mg, Cdr2, Ywhaq, Micos13, Fxyd3, Dhfr, Fam219a, Ints6l, Xiap, Dnai4, Slc12a6, Zfp446, Gtf3a, Srsf9,
Dcph1, Clu, Ssr1, Bud23, Papolg, Letmd1, Sptbn4, Ppm1f, Vkorc1, Bivm, Zfp36, Zfp521, Kif18a, Tekt5, Ube2j2, Nol7, Rfc2, Dpy19l4, Fbxw2, D5Ertd579e, Ptrh2, Hscb, Mrps35, Lbr, Kif24,
Cenpi, Clk3, Mybpc2, Dennd5a, Tnk2, Rapgefl1, Mocs3, Aplp2, Zfp523, Zfp808, Slc13a4, Bphl, Tmem65, Cyb561, Chmp2a, Ctsk, Fmnl1, Gnas, Ctxn2, Gm5444, Rpp30, Camk1, Rint1, Cep76, Mcts2,
Fndc3b, Mafk, Zbtb21, Wtap, Kat6b, Ncln, Pax8, Zfp598, Brip1, Npm1, Tigd3, Trappc8, Napa, Uchl5, H2ac20, Ankrd50, Lix1, Akt1s1, Pes1, Zfp706, Hjurp, Glipr1l1, Fcsk, Troap, Tns1,
Ier5l, Pacs1, Pphln1, Atad2, Fn1, Rassf3, Khsrp, Mitf, Ablim1, Deaf1, Rpa3, Atf1, Rabepk, Mis18bp1, Abcf2, Tbc1d2, Gosr1, Sdhc, Lrif1, Repin1, Exosc2, Slc17a9, Dcun1d5, Cdca5, Hdgfl2,
Mindy3, Poglut2, Btbd9, Nedd4l, Pak2, Ccdc57, Rps16, Entr1, Vcl, Cav1, Plekho1, Polr1a, 1810062G17Rik, Tyw1, Paip2b, Slc68a2, Tomm70a, Acad12, Cd28, Itgb5, Hmgxb4, Ergic1, Ccna2, Fam3c, Endou,
Trim26, Opn3, Spry1, Mrps10, Ssmem1, Stk3, Rnf149, Washc1, Nol11, Psph, Chchd2l2, Selenow, Tspyl1, Anxa6, Rangap1, Gpbar1, Zfp54, Msrb2, Iba57, Top1mt, Abcb1b, Isca2, Plp2, Ptdss2, Abca3,
Washc3, Acacb, Adrb2, A930004D18Rik, Tbcc, Ilk, Amacr, Ttll11, Xrn2, Ccdc136, Med4, Suclg1, M6pr, Txnl1, Thumpd3, Vps13d, Gm28043, 2310009B15Rik, Kifc1, Afg2a, Dhx29, Trmt61a, Mcrip1, Chchd6, Ddias,
Jpt1, Aip, Dhx32, Zfp248, Akap8l, Rtraf, S100pbp, Tafa2, Cul4b, Smpd4, Srsf1, Rps27a, Emc6, Wdfy1, Limch1, Apod, Ifi47, Snx3, Elf4, Spata20, Ap2m1, Insig2, Lca5, Tfeb, Gdap2,
Phldb2, Dlgap5, Tmem168, Pold3, Tubgcp2, Gm26938, Klhl18, Son, Rfc1, Polg, Med10, Arhgef17, Gnptab, Tmem106a, Pou2f2, Tnrc6b, Ube2d2a, Tigd2, Slc66a2, Pitpnc1, Gabpb1, Fhl4, Srebf1, Dtx2, Rbm45,
Srsf7, Bmal2, Cdiptos, Lgi4, Rngtt, Mis12, Crygn, Tmc6, Setd5, Katna1, Stk40, Anks6, Ndufb7, Ppt1, Poln, Rpl13, Dennd6b, Cirbp, Rps23, Ptms, Otub1, Mon2, Uros, Cgref1, Spout1,
Msh5, Echs1, Ccdc191, Amdhd1, D17H6S53E, Col5a3, Prpsap1, Mix23, Lbh, Cibar1, Prdm15, Ccdc150, Stag1, Cox16, Uqcc2, Pdk2, Csgalnact2, Slc35f6, Gjc2, Zfp36l1, Sned1, Dohh, Psmd7, Ep400, Tbcb,
Tsr2, Slc25a36, Cramp1, Acin1, Gsn, Senp3, Calhm6, Rasl11a, Ankrd35, Cxxc5, Slc38a2, Ubxn2b, Pabpn1, Polr1e, Dnpep, Etv5, Fgfr1op2, Coa7, Hic1, Cryba2, Pop4, Gm9958, Nit1, Dhodh, Xpnpep1,
Rnaseh2a, Lacc1, Acbd4, Hexim1, Ddah2, Smyd4, Sult2b1, Ttc14, Akap10, Diaph2, H2ac18, Sema3a, A930033H14Rik, Nsmaf, Mboat1, Gin1, Fan1, Bap1, Mcrip2, Api5, Rnf7, Fbxo17, Cobl, Ero1a, Nme2,
Mast3, Runx1t1, Acadsb, Atf3, Vma21, Cyb5r4, Ece1, Mmgt2, Ttc21a, Ggact, Mad1l1, Amz2, Pkd2, Col11a2, Triap1, Il11ra1, Cyfip1, Aldh7a1, C2cd2, Rbm22, Nectin2, Chd1l, Foxm1, Zfp280d, Tbc1d1,
Hmgn1, Sepsecs, Nxph3, 4930558K02Rik, Pxk, Ppp2r3c, H2bc4, Pusl1, Adra1b, Phospho2, Mto1, Cycs, Ftsj1, Guf1, Tmem259, Asphd2, Cd80, Zfp777, Trappc5, Chpf, Eif4ebp1, Tbl1x, Disp1, Cpap, Snapc1,
Kazald1, Taok3, Stx18, Slc9a1, Ppan, Vta1, Ppargc1b, Smdt1, Ntn1, Gemin7, Slc24a3, Slc4a11, Phospho1, Cavin1, Wdr7, Rnasel, Zcchc8, Diablo, Cnot11, Ubald2, Slc26a11, Pacsin2, Odad1, Rpl38, Slc12a2,
Srgap3, Arhgap1, Mmp28, Os9, Phip, Slit2, Ubiad1, Klhdc8b, Gnat1, Lzic, Rubcn, Mtmr10, Dnajc19, Pias1, Uhrf2, Ankrd37, Per3, Tedc2, Rcor1, Sec23ip, Dnaja3, Cactin, Snrpa1, Scg2, Myo9b,
S100a6, Glrx5, Gatc, Lamtor2, H2bc9, Bglap, Arrdc3, Odc1, Eif2b1, Rplp0, Elf5, Ndufs1, Phf20l1, Ncoa1, Hmgcll1, Mapk11, Rtn4rl1, Coro2b, Usp5, Apol6, Wdr76, Ddx39b, Sgms2, Nt5dc1, Gfm2,
Cdkl3, Git1, Tcf23, Gzmk, Ndufaf7, Eif4e2, Mrpl35, R3hcc1, Eif4ebp2, Cep250, Zfp871, Golph3, Lpin1, Tom1l2, Rbfa, Mettl23, Pigb, Grap, Uck2, Ndufa7, Ydjc, Kif3b, Heatr5b, Hspd1, Uba5,
Mink1, Ark2n, Sox6, Gtf2h4, Map3k7, Smyd2, Tmem218, Shf, Parp10, Vars1, Zfp207, Kars1, Zfp696, Evc2, Ctnnb1, Cpeb3, Cgrrf1, Stk36, Ptpn21, Fam149b, Mtmr1, Gm21985, Rpl9, Pum3, Pak3,
Qtrt2, Rprd2, Ifit2, Nudt1, Sav1, Ndufs4, Stx16, Paxx, Eif3d, Oxa1l, Mapt, Phf21a, Rpl24, Tmem33, Thada, Cyc1, Ssh3, Ndfip2, Tmem183a, Pde6d, Bckdha, Naprt, Ppp1r9b, Lyzl6, Psrc1,
Ptger1, Neil3, Cilk1, Itga5, Trib3, Kpna6, Camk2b, Ramp1, Gm5113, Tmem268, Raet1e, Socs5, Zfp473, Rpl28, Cyth2, Cstdc2, Metrnl, Tm2d3, Smarca5, Bach2, Tbrg4, Ak9, Zfp335, Adamts1, Ccdc6,
Ddx31, Ncoa6, Pds5a, Pdzd7, Ercc2, Abca7, Pgap2, Rpl3, Abcg2, Pdss2, Dnajc9, Foxp1, Pex6, Cpt2, Znhit6, Tvp23a, Txlnb, Dhrs7b, Zgrf1, Sh2d3c, Slx1b, Rpf2, Mrps33, Ugcg, Cpne1,
Elmod3, Fam227a, Ripor3, Ly96, Clybl, Med16, Ctns, Bglap3, Lsm11, Ebna1bp2, Ints10, Abcb8, Ddx3y, Klf13, Bag4, H3c1, Rmnd5a, Paics, Galt, Ldah, Ier5, Npff, Znhit3, Ubr5, Hectd3,
Ing4, Parva, Ubc, Tox, Hsp90ab1, Ifi211, Gmfb, Tbata, Plcd1, Bid, Zfp710, 3425401B19Rik, Hnrnpa3, Cldn1, Ykt6, Hcfc1, Ndufb10, Ccnc, Mettl25, Clip2, Wiz, Gm10778, Sigmar1, Ackr3, Luzp1,
D7Ertd443e, Ncor2, Gpam, Ube2d3, Sost, Dlg4, St3gal4, Coro1a, Prkag3, Nat10, Zfas1, Mtmr3, Tspo, Sgk1, Mrpl18, Sirt2, Bst1, Mkrn3, Iqck, Leprot, Ccdc186, Ap1ar, Gm43552, Acsl3, Igsf3,
Ankrd24, Mpnd, Galnt10, Dlg2, Arb2a, Pigx, Mtmr7, Lrp1, Pmepa1, Foxo3, Naa20, Efna5, Eps8, Cenpw, Focad, Rtl9, Casp9, Srgap1, Atl2, Zhx2, Arhgef39, Tk2, Cd2bp2, Surf4, Heyl,
Tomm22, Lrfn4, Ift25, Mtln, Cldn12, Gpr107, Spata1, Trmt2b, Pals2, Adprs, Pcmt1, Slc7a7, Sestd1, Sun2, Glra1, Pxmp4, Got2, Maip1, Arl4c, Actg2, Phtf2, Pomp, Prr12, Ppif, Rnf43,
Rundc3a, Ido2, Socs2, Pdcd2, Zdhhc7, Pgghg, Ccnq, Kif18b, Sfmbt2, Tnip1, Ywhaz, Rpl7l1, Zbtb44, Mocs1, Josd1, Aimp1, Frg1, Mbtps2, Uba1, Dip2c, Sphk1, Nmnat1, Tra2a, Stxbp1, Adipor2,
Fgf7, Rragc, Ccl25, Tppp3, Sesn1, Zfp69, Foxk1, Ndrg1, Foxc2, Ociad1, Hnrnpr, Ybx3, Txnrd3, Cep63, Zcchc4, Trio, Rps19, Arhgef1, Rybp, Tmub2, Rps6ka5, Cdsn, Zfyve1, Abi2, Usp39,
Ror1, Txndc9, Acsf3, Dclk2, Sh3d19, Safb2, Dyrk1b, Ccnt1, Zfp758, Tmem25, Lbhd1, Fam133b, Ski, Trps1, Cul4a, Dner, Ubn1, Map4k4, Coq4, Taf12, Fdxr, Ppt2, Adck1, Msh3, Snx10,
Col3a1, Rps21, Ccn4, Dhx8, Tbx15, Ssh2, Insr, Csnk1a1, Rnd3, Ang, Dynlt3, Zfp148, Phf21b, Scn5a, Cdk5rap3, Il17rd, Depdc5, Cenpb, Ccnl1, Smim5, Purg, Zfp119a, Rrbp1, Prkar1a, Tpst1,
Mecp2, Carinh, Il1rl1, Gemin5, Hip1, Tgfb3, Rpia, Piezo1, Relb, Npepl1, Tshr, Gpc1, Tmem217, Fam221b, Pithd1, Ly6g6d, Zdhhc3, Dgcr6, Decr1, Cp, Tlr4, Csrp2, Pbx1, Scrn1, Nav1,
Hectd1, Rprm, Stoml1, Eed, Gpc4, Rbm34, Ppp2cb, Rorb, Mrpl42, Ppip5k1, Srprb, Utp20, Nadk2, Tcerg1, Mtch1, Mier2, Sdc4, Golga2, Osbpl3, Farsb, Ppp6c, Pfkl, Fundc2, Ddx20, Ldha,
Bltp1, Tef, Pcyt2, Orai3, Mrps27, Sulf2, Nktr, Gls, Pcdhb14, Dlx1, Mzt2, 2610021A01Rik, Tmem14a, Drc2, Ecsit, Zfp719, Stx2, Gstm2, Ints2, Fntb, Grwd1, Mrps25, Cacng2, Ifih1, Uqcrb,
Phf7, Alcam, Hk2, Hint2, Bola3, Pdlim1, Myh10, Arfgef1, Hnrnpf, Ntn4, Tmem87b, Xrn1, Elovl5, Tbcel, Trmt112, Tnfsf12, Slc29a3, Tyms, Smad5, Agpat4, Arhgap22, Cdh23, Stambp, Taz, Mast4,
Cnn3, L3mbtl2, Tsnax, Gen1, Cdc50a, Ppp1r18, H60b, Srpk1, Ubash3b, Ube2r2, Kdm2b, Sbf2, Cherp, Dcun1d4, Pidd1, Rmdn1, Rara, Cnep1r1, Zfp142, Zbtb34, Ap1s1, Ints11, Fhip2a, Rp9, Carns1,
Lig4, Snrpg, Map3k8, Rrp8, Snx4, Wdr48, Cnot4, Marchf7, Zc3h7a, Adam9, Entpd6, Cish, Fam131a, Cops9, Trim30a, Irf1, Epn2, Ksr1, Eif2s3x, Tbrg1, Mme, Gramd1a, Usp40, Lyrm7, Cab39l,
Sptan1, Adgrl1, Mogat1, Zfp708, Nsmf, Ube3d, Mef2d, Rassf8, Fnbp1l, Skil, Sh3rf1, Usp48, Ing5, Kdsr, Garre1, Ppp1r12a, Ralbp1, Rac3, Yap1, Pdzrn3, Creg1, Rpp38, Ubl4a, Bacc1, Lmbr1,
Ncstn, Tnpo1, Fastkd5, Slirp, Caprin1, Atp2c1, P2ry6, Mroh8, Dennd4b, Rexo5, Cacfd1, Sptlc2, Pou2f1, Mid1, Mapk8ip2, Fam43a, Prkd3, Acsl4, Itgb3bp, Lig1, Zfp579, Nop53, Dcn, Lrp11, Rap2c,
Vav2, Sra1, Vps33b, Zscan22, Sptbn1, Irs1, Men1, Mios, Gm10644, Mapkbp1, Ebf1, Tmem45a, Mmp17, Tbc1d32, Sybu, Afdn, Gabpa, Zfp568, Mtpap, Sp7, Rbmxl1, Sorbs2, Irx3, H1f2, Uxt,
Pkdcc, Clptm1l, Cad, Ctdnep1, Snx18, Bub1b, Osgin1, Tbcd, Celf6, Safb, Rad51d, Cryzl1, Stk25, Zfp41, Tcea3, H1f6, Nr4a1, Nek3, Rev1, Recql, Vgll3, Ddx47, Mterf1a, Pcmtd2, Slc2a10,
Tep1, Apbb1, Zswim7, Trim2, Lhfpl7, Rab13, Zdhhc6, Tspan4, Rcc1, Ifrd1, 2610008E11Rik, Tpgs1, Pltp, Stard6, Rnf8, Tap2, Zfp566, Pstpip1, Trmt6, Setd6, Usb1, Usp14, Wdr47, Spa17, Tmem248,
Zfp882, Pop1, Aste1, Zfp35, Otud7b, Sin3b, Fam120b, Alkbh2, Col1a2, Cryz, Smarcd1, Dtymk, Ubac2, Ess2, Tiprl, Tars1, Bccip, Stk17b, Diras2, Exo1, Secisbp2l, Hspa5, Rspry1, Ccdc126, Fbxo11,
Ints4, Zfp619, Arpc5, Tnrc18, Ankrd13a, Pygo2, Josd2, Tle1, Dyrk2, Ptges2, Znhit1, Agfg1, P3h4, Abl2, Nsun5, Ddx56, Shld2, Taf11, Sec61g, Srsf10, C2cd2l, Dusp13, Taf15, Yju2, Ranbp6,
Lamc1, Ercc4, Prkar2a, Apbb3, Stat3, Hexb, Nup153, Orc2, Fads3, Uqcc3, Arel1, Otos, Aga, Ago1, Aebp1, Zfp462, Msx2, Kyat1, Itga10, Ddx3x, Top3b, Hccs, Sdccag8, Dhrs4, Ttll12,
Ahi1, Vps35l, Hycc1, Acsl6, Akirin2, Ppwd1, Ctnnd1, Wdr26, Ror2, Babam1, Nat2, Arl8a, Nedd1, Zfp866, Fanci, Fkbp4, Prmt3, Shc1, Mrps15, Srrm2, Tmem131, Gltd3, Nphp1, Thrb, Ift56,
Alyref2, Slc60a2c, Ogfod3, Kdm6a, Wdr45b, Gfm1, Dctn5, Mfap5, Plpp5, Rcbtb1, Trmt13, Htra2, Itih1, Rrn3, Stim1, Prpf40a, Coq8b, Grep1, Ppp4r4, Birc5, Rpp21, Zfp763, Zfp827, Det1, Agl,
Rnpc3, Rxylt1, Timm44, Rgp1, 1700012B07Rik, Aqp11, Rerg, Gpcpd1, Zfand5, Cox7a2, Pih1d2, Asnsd1, Tmt1a, N4bp2l2, Dnhd1, Sgms1, Psmb5, Gclc, Suco, Hsd17b14, Eme2, Rpl23, Arvcf, Zfp367, Macrod2,
Setdb2, Mrpl48, Slc35c1, Rps7, Ecd, Fosl2, Ap2b1, Hgfac, Galnt2, Lcp1, Timm22, Cited2, Samd4, Ptprk, Aldh18a1, Zfp597, Snap29, Actr1b, Tada1, Nup42, Msi2, Jmjd1c, Tars2, Sf3b3, Dera,
Zswim8, Eno1, Tex261, Gapvd1, Vamp4, Nif3l1, Ddit3, Trp53rkb, Lsg1, Pde7a, Wasf1, Abi3, Rad51ap1, Vdac1, Pfdn2, Yipf6, Knstrn, Tmem198, Map2k3, Dcaf5, Gins2, Trappc2b, Cpeb2, Vps4b, Slc35a3,
Bcar1, Sgsh, Trim47, Usp34, Kif1a, Tnfrsf12a, Fbxo3, Flad1, Haus6, Plxnd1, Extl3, Osgepl1, Taf6, Optc, Tbc1d15, Rnf157, Glis2, Praf2, Dpm3, Runx2, Polr1d, Usp9x, Pin1, Inka1, Atp5f1a,
Hap1, Grcc10, Sync, Dagla, Adgre5, Pald1, Atg7, Rbsn, Pnp, Cog1, Otx1, Pcgf5, Eme1, Slx9, Cradd, Ankrd29, Septin11, Dnmt3b, Aprt, Ifitm3, Isca1, Aldh16a1, Tenm3, Zfp94, Rnf139,
Ifi35, Tjap1, Arsk, Sh3bgrl, Rex1bd, Aagab, Tacc2, Sfswap, B3galnt2, Pdlim7, Cdadc1, Irgq, Zc4h2, Rabl2, Rnf14, Nap1l1, Uggt1, Zfp788, Spink10, Lsm6, Hsf4, Zfp747, Slc25a39, Sun1, Ccz1,
Cntnap5c, Cby1, Limd1, Lgals2, Tnnt3, Uvssa, Mus81, Wdr83os, Mrpl27, Tpd52, Bcl7a, Polr1f, Tnfrsf9, Vps53, Dapk3, Arid3a, Taf4b, Zbtb35, Ndufc1, Arhgef28, Slc35b4, Psmd9, Mtmr14, Sgsm2, Arrdc4,
Srf, Lhx3, Rpl11, Synpo, Cep152, Abhd16a, Selenof, Jmjd6, Ubox5, Shox2, Asrgl1, Mrpl1, Mmadhc, Atf6b, Wrap53, 2210016L21Rik, Fam131b, Arid2, Pitpnm1, Ttk, Ormdl3, Cdc42ep1, Magoh, Tmsb4x, Hs1bp3,
Clasp2, Khk, Stk38l, Slc4a1ap, Rnf169, Sdf2l1, Zfp341, Polr2k, Tmed7, Lpcat4, Alg3, Gstp2, Sugp1, Radil, Lctl, Tmem184b, Sh3rf3, Rbm17, Primpol, Mtx2, Mttp, Gosr2, Actn4, Marchf4, Ube2q1,
Tirap, Ppdpf, Ccdc122, Efhb, Gas1, Oard1, Pgbd5, Uevld, Clcn7, Zyg11b, Edf1, Mr1, Crbn, Pdgfrl, Smim13, Polr3c, Idua, Lrrk2, Mgst3, Hoga1, Per1, Qrsl1, Gne, Adgrb3, Exosc5,
Nufip1, Slc23a2, Bcl9l, Tmem42, Crybg1, Marveld1, Cnpy3, Tut7, Tm7sf2, Peak1, Frs2, Yeats2, Tmem41a, Hnrnpul2, Dmpk, Maml1, Zfp646, Mrpl39, Dzank1, Slc6a9, Cops5, B3gnt9, Suds3, Creld2, Pwwp2b,
Adam11, Cd244a, Rsad1, Rundc1, Mmp2, Chrdl2, Tmem151a, Cdipt, Bsdc1, Ncald, Poc1a, Ikbkb, Col1a1, Gpank1, Rala, Dusp12, Asgr1, Mettl24, Prps1, Fip1l1, Rhou, Slx4, Tbp, Pfdn6, Arid4a,
Vma12, Usp2, Dph1, Hars1, Rps14, Fbxw5, Fgf9, Tmem41b, A830005F24Rik, Oit3, Hadhb, Cdo1, Map1lc3a, Lmna, Hcrtr1, Gatd3a, Baz2b, Septin10, Pex19, Mark2, Dnajc22, Hif1an, Stxbp5, Pfkfb3, Homer2,
Tmbim4, Kif1b, Nmi, Baalc, Abcc1, Wsb1, Odr4, Trim69, Sde2, Tzmp1, Acp6, Arid1a, Sephs1, Slc25a30, Sik2, Lemd2, E030030I06Rik, Plau, Maea, Srpra, Atad3a, Scamp3, Wdr73, Fap, Dnph1,
Nsun2, AA474408, Cstf2t, Dhx37, Jpt2, Anxa5, Fbxl5, Ddx41, Wdr31, Mettl2, Nbeal2, Sidt2, Psmb1, Ripk2, Trim7, Nfatc2, Frmd4a, Gstt1, Zfp263, Cep164, Ddx10, Nod2, B4galt7, Lsp1, Erlin1,
Derl2, Arhgap11a, Fyn, Fryl, Myorg, Ash1l, Nsfl1c, Hibch, Rfx7, Bag6, Atp9b, Tubd1, Tulp4, Wars1, Hpf1, Timm50, Pigz, Kctd20, Stkld1, Cdc42bpa, Hnrnph3, Hnrnpdl, Ankrd13c, Zscan20, Rps15,
Fam120c, Pipox, Zfp974, Glo1, Cd164, St6galnac4, Zkscan1, 1500011B03Rik, Meis3, Abcd2, P2rx4, Pheta2, Golga7, Fis1, Dync1h1, Mrps18c, Ankra2, Zcrb1, Prss23, Pex13, Dynll1, Parp8, Adcyap1, Mrps21, Fam185a,
Shb, Sfmbt1, Lats2, Diaph1, Entpd5, Brpf3, Rnf123, Cct7, Ppp3r1, Glt6d2, Sdk2, Ppox, Siral2, Eefsec, Wtip, Ranbp1, Tm9sf1, Tsku, Hikeshi, Slc19a2, Cfap126, Pakap, Mastl, Bach1, Cfap57,
Tcf19, Mrps5, Atp2b1, Tnpo3, Hsf2, Hunk, Prim2, Misfa, Ces1a, Itm2c, En1, Col6a3, Camkk2, Atad1, Ndel1, Zfp707, Vps11, Wdr41, Cenpx, Uba52, Mia3, Arhgap24, Fank1, Acads, Cep290,
Rabif, Mon1a, Bcap31, Zfp414, Dbndd1, Trappc2l, Rhbdl2, Setbp1, Rps27, Nf2, Rbbp8, Rnd2, Dctn1, Tmem213, Usf3, Ndufa2, Il17rc, Gaa, Gpr75, Mtus1, Yae1d1, Ddrgk1, Adamts9, Gmcl1, Tle3,
Usp30, Sec31a, Rpl10, Gmppa, Bmp2k, Kif16b, Fkbp15, Hinfp, Slc35e1, Clk1, Msx1, Trim30b, Prpf6, Dhrs1, Cars1, Snai1, Svop, Zfpl1, Mfap1a, Nkapd1, Kat7, Rcc2, Acbd5, Nars1, Cep72,
Zbed6, Zwint, Mrpl44, Micu1, Eif4a1, Pygb, Cnrip1, Psmb6, Olfml2b, Ppfia3, Ints12, Mlph, Zfp830, Sart1, Rusf1, Fdxacb1, Smad9, Itpr1, Wwp1, Ccdc174, Cmc1, Raph1, Psma1, Pja2, Knop1,
Mrpl11, Nbeal1, Stk10, Atn1, Mcat, Lrp12, Ndufaf1, Gpx1, Htra3, Ubxn6, H2-T22, Nr4a2, Gm20695, Nrip1, Kifap3, Zfp169, Inha, Hipk1, Rbm48, Cdk2ap2, Erh, Tent5b, Ephb3, Vac14, Antxr1,
Sri, Dusp1, Glb1l, Depdc1b, Ets2, Ncf1, Serpinb1a, Ints3, Uhrf1, Hhat, Sil1, Cenpf, Khdc4, Zfp738, Sfxn3, Eral1, Atat1, Dtd2, Dcaf10, Slc25a28, Serpine1, Cacnb3, Rps29, Ndufa9, Sel1l,
Haus3, Ric8b, Yif1a, Tiam2, Mrps23, Tank, Pfkfb1, Zfp11, Sgf29, Eapp, Traf6, Rbm8a, Bbof1, Dnajc7, Psg16, Trp53i11, Tdrd5, Cep83, Ift46, St6galnac6, Cgnl1, Ccdc17, Ccdc127, Cbln3, Txlng,
Aldh3a2, Cwf19l1, Tbc1d5, Fetub, Vwa5a, Pdcd4, Whrn, Mzf1, Btaf1, Mims2, Bet1l, Ankle1, Cmpk2, Btg1, Srrm4, Rad54l, Lyset, Trabd2b, Cideb, Uqcrc2, Tbc1d19, Opa3, Rnf41, Ube2h, Calm2,
Azin1, Capn6, Tcf3, Btbd8, Chchd3, Gm3086, Plekhb1, Echdc1, Zmynd8, Arhgap12, Top2a, Ptpn3, Gpaa1, Zfp472, Pop7, Ikbke, Spsb4, Lpgat1, Tm4sf1, Nagpa, Rpp40, Akain1, Lrrc8a, Pmm2, Morn2,
Agpat1, Max, Urod, Ndufab1, Cln8, Tst, Gopc, Zfp143, Usp31, Myo9a, Mau2, Sec61bl, Ttc17, Lias, Eloa, Neurl2, Psme2, Ppp3ca, Zscan25, Bloc1s4, Mapk6, Nhsl1, Fkbp10, Chfr, Omp,
Kctd9, Fem1a, Kif1c, Zfp276, Tomm34, Pik3r3, Rpl22l1, Ube3c, Onecut2, BC024978, Cfap299, Fdx1, Arf1, Arhgef40, Dnaja2, Mff, Pdcd6ip, Ppp1r14b, Amotl2, Tut4, Klf2, Sema3c, Rfng, P2rx7, Bcar3,
Tollip, Tpm2, Dlc1, Twf1, Dtl, Hmox1, Clic4, Cav2, Dnaja4, Vamp5, Slc25a35, Filip1l, Pcid2, Vps9d1, Hes6, Mob3c, Zhx3, Slc35f5, Uba6, Nhs, Rnft2, Hspb6, Runx3, Rfc3, Phyh,
Rapgef1, Wdr4, Vps41, Slc29a1, Bclaf3, Gpatch2, Zdhhc24, Ggn, Slc49a4, Ywhah, Arl8b, Eps15, Spred3, Hdac5, Tmem59, Ube2l6, Nae1, Ssna1, Rhof, Zfp512, Card10, 4933430I17Rik, Ptp4a1, Pgrmc1, Plekhh1,
P2rx6, Cse1l, Prkag2, Dspp, Anapc2, Sspn, Nphp4, Fam149a, Asb6, Phf13, Cep41, Ston2, Irak3, Ppih, Dgkz, Nwd1, Dock6, Antkmt, Snx33, Cep295, Utp15, Tmem179b, Sptssa, Dact1, Gtf3c6,
Usf2, Polr1c, Dnajc16, Col6a5, Slc25a4, Zbtb40, Rbm15, LTO1, Rab8b, Oaz2, Banf1, Gstp1, Map3k7cl, Plcb3, Tbpl1, Cdk15, Nqo2, Snx29, Usp3, Slc10a7, Naglu, Rbck1, 2410002F23Rik, Kank2, Hbegf,
Psmd11, Cltb, Mars2, Polr2g, Plpp2, Rwdd1, Lpp, Trim8, Col12a1, Cyp4f13, Dcaf8, Prpf19, Hdc, Osmr, Cep104, Gtpbp10, Stom, Rtkn2, Grk4, Gtf2h5, Gm20390, Slc35a1, Zeb1, Mylk3, Sh3bp5,
Ing2, Man2a2, Zbtb10, Kifbp, Zbtb6, Yy1, Man2c1, Ipo11, Nop58, Cgas, Snapc5, Dpysl3, Syne2, Sumo2, Katnbl1, Lcmt1, Lefty1, Kif5b, Nmt1, Zbtb1, Erbin, Atad2b, Strn3, Slc25a5, Prdm5,
Rnf145, Airim, Ppil3, Tfap4, Ambn, Dph5, Bbx, Lrpap1, Zranb1, Tpst2, Ttc24, Frg2f1, Slc27a3, Fblim1, Ppig, Rasgrp3, Snrpd1, Eny2, Tgtp2, Wnt7b, Prickle1, Boc, Prorsd1, Cog8, Zfp369,
Ift20, Pttg1ip, Gxylt2, Rita1, Adamts10, Gale, Wnt7a, Commd5, Cpsf1, Brwd1, Aars1, Zfp281, Alg1, Gga2, Ftl1, Sppl3, Matn3, Frmd5, Nek11, Prr33, Cblc, Erlec1, Ptges3l, Zfp949, Ttc5,
Pif1, Rplp1, Ngrn, Wdr53, Vti1b, Serpinh1, Cyhr1, Maf1, Cdk17, Rps6kb1, Mrpl36, Fhod3, Ralgapb, Tpra1, Eif4g1, Sppl2b, Slc38a10, Smurf1, Prmt6, Lrig2, Pax3, Rtn4r, Eef1akmt3, Sart3, Zbtb24,
Prdx2, Gusb, Slc30a7, Dele1, Zcchc14, Wwp2, Mipep, Scn1a, Pitpnm2, Selenom, Gpatch4, Ahcyl1, Vezt, Rabgef1, Arl6ip4, Fam20b, Ptpdc1, Rab31, Zfp677, Gap43, Krcc1, Nhp2, Utp14b, Ubqln1, Junb,
Lin54, Ap5b1, Mindy4, Bcl3, Eif2b5, Pacsin3, Plin2, Adat1, Tspan9, S100a1, Elp5, Atmin, Mrpl30, Ift74, Ccno, Mpz, Cops7b, Frat2, Rrh, Bhlhe40, Pfdn5, Sirt4, Hspa1b, Coq5, Gm42957,
Fggy, Ints1, Fam229b, Tmed1, Atp6ap2, Aup1, Zfp703, Tmed4, Taf5l, Zc3h11a, Plbd1, Cdca8, E2f3, Socs6, Bmpr2, Arap1, Rabl6, Pdcd5, Ndufa6, Rnaset2a, Lyrm9, Cuedc1, Dock7, Ap2a1, Hif1a,
Fbxo30, Nfat5, Klf3, Aipl1, Deptor, Tmem234, Gpr153, Zbtb41, Dtnb, Echdc2, Orc3, Rdh10, Ggt7, Haus7, Rab39b, Srsf5, Dock8, Edil3, Sf3a3, Smad3, Zrsr2, Igf2r, Gpatch1, Abhd14a, H1f3,
Chmp7, Timp1, Rac1, Ctbp2, Cyp2u1, Ythdc1, Gm9949, Septin8, Dync2h1, Trnp1, Foxj3, Exoc3, Nme4, Prkar1b, Xtbd1, Trp53inp2, Rad51b, Glcci1, Hoxa9, Ptpra, Ap5s1, Hps3, Mrpl53, Ca13, Calm1,
Med25, Rsl24d1, Cyp2j9, Lgr4, Rap2a, Rnaseh2b, Fam3a, Fbxo34, Stradb, Rmp64, H2ax, Adcy9, Slf1, Creb3l1, Ptpn12, Hsd17b12, Rpl19, Ghr, Myl4, Rufy2, Mustn1, Tctn3, Hnrnpa1, Pappa2, Ctbp1,
Rab23, Nudt19, Edar, Pcbp1, Cfap54, Chchd7, Cdk12, Dpcd, Gmppb, Prss36, Gdf11, Psip1, Usp19, Rnf215, Entpd1, Rin3, Ercc3, Thumpd2, Lrrc74b, Hspa4, Opa1, Ppil6, Ubxn2a, Parpbp, Thoc3,
Slc25a53, Snx30, Fscn1, Wbp1l, Cops7a, Clic1, Celf5, Luc7l3, Slc39a1, Zkscan4, Mc1r, Lsr, Slc11a1, Por, Tubgcp3, Itga1, Pigt, Ccdc163, Rnf25, Fancf, Thumpd1, Wwox, Pdxdc1, Zbtb17, Ankle2,
Rrm2b, Foxk2, Ep300, Smu1, Larp1, Flcn, Zfp51, Sdhaf3, Smg6, Ryr3, Gfer, Gys1, Gm20517, Eef1akmt2, Ppp3cb, Col18a1, Trip4, Zfp960, Itm2b, Wnt5a, Agap2, Rims3, Tor1b, Satb2, Ss18,
H6pd, Gmeb2, Gpkow, Spp1, Dipk1b, Tmem242, Atxn7l3, Mrps30, Gm20715, Zscan12, Wac, Hk1, Cenpt, Chrd, Gcsh, Setd2, Pwp2, Mblac2, Ppa2, Cped1, Smim7, Yars1, Lrrc57, Comtd1, Axl,
Mcm8, Yrdc, Ufsp1, Cox7a2l, Lrrc8d, Pik3r1, Cdk7, Rnf5, Adgrf5, Supt3, Eepd1, Rpl10a, Atp1b3, Syde1, Gbp5, Pcsk5, Prkaa2, Alas1, Mn1, Rps19bp1, Zzef1, Vgf, Bace1, C1d, Soat2
